microRNA set: ATP synthesis coupled electron transport (GO:0042773)
Species: Rattus norvegicus
Database: miEAA, GO Annotations indirect mature

microRNAs (1):
- rno-miR-101b-3p
